Organism: Homo sapiens
Source: Enrichr library lncHUB lncRNA Co-Expression
Set type: genes whose expression correlates most with the named gene across public RNA-seq samples
Resource: https://amp.pharm.mssm.edu/lnchub/

Genes (100):
- TAS2R43 (taste 2 receptor member 43)
- RGL4 (ral guanine nucleotide dissociation stimulator like 4)
- SPDYE9 (speedy/RINGO cell cycle regulator family member E9)
- RC3H1 (ring finger and CCCH-type domains 1)
- EBLN2 (endogenous Bornavirus like nucleoprotein 2)
- ANKRD44 (ankyrin repeat domain 44)
- GAB3 (GRB2 associated binding protein 3)
- ANKAR (ankyrin and armadillo repeat containing)
- ZNF808 (zinc finger protein 808)
- AGO4 (argonaute RISC component 4)
- TAS2R13 (taste 2 receptor member 13)
- TAS2R46 (taste 2 receptor member 46)
- TMPPE (transmembrane protein with metallophosphoesterase domain)
- NUTM2G (NUT family member 2G)
- TYW5 (tRNA-yW synthesizing protein 5)
- NKTR (natural killer cell triggering receptor)
- ARL17B (ARF like GTPase 17B)
- ARID1B (AT-rich interaction domain 1B)
- ATAD5 (ATPase family AAA domain containing 5)
- TAS2R50 (taste 2 receptor member 50)
- LRRC37A2 (leucine rich repeat containing 37 member A2)
- NPIPB9 (nuclear pore complex interacting protein family member B9)
- NPIPB6 (nuclear pore complex interacting protein family member B6)
- PRKCB (protein kinase C beta)
- ITGA4 (integrin subunit alpha 4)
- ARRDC5 (arrestin domain containing 5)
- TSSK4 (testis specific serine kinase 4)
- S100PBP (S100P binding protein)
- ZNF460 (zinc finger protein 460)
- CD160 (CD160 molecule)
- ANKRD36B (ankyrin repeat domain 36B)
- TAS2R4 (taste 2 receptor member 4)
- ANKRD61 (ankyrin repeat domain 61)
- HMBOX1 (homeobox containing 1)
- TAS2R19 (taste 2 receptor member 19)
- RBM26 (RNA binding motif protein 26)
- SPDYE16 (speedy/RINGO cell cycle regulator family member E16)
- SPDYE5 (speedy/RINGO cell cycle regulator family member E5)
- MDM4 (MDM4 regulator of p53)
- KMT2C (lysine methyltransferase 2C)
- POU2F1 (POU class 2 homeobox 1)
- GCNT7 (glucosaminyl (N-acetyl) transferase family member 7)
- HELZ (helicase with zinc finger)
- SPDYE2 (speedy/RINGO cell cycle regulator family member E2)
- RBM33 (RNA binding motif protein 33)
- OCLM
- PHIP (PHIP subunit of CUL4-Ring ligase complex)
- ANKRD36 (ankyrin repeat domain 36)
- VPS13C (vacuolar protein sorting 13 homolog C)
- MPHOSPH9 (M-phase phosphoprotein 9)
- BIRC6 (baculoviral IAP repeat containing 6)
- DNAH1 (dynein axonemal heavy chain 1)
- CNTRL (centriolin)
- KMT2D (lysine methyltransferase 2D)
- OGT (O-linked N-acetylglucosamine (GlcNAc) transferase)
- TEC (tec protein tyrosine kinase)
- C11orf65 (chromosome 11 open reading frame 65)
- DNHD1 (dynein heavy chain domain 1)
- TAS2R30 (taste 2 receptor member 30)
- FAM186B (family with sequence similarity 186 member B)
- LRRC37A (leucine rich repeat containing 37A)
- NPIPB5 (nuclear pore complex interacting protein family member B5)
- RSKR (ribosomal protein S6 kinase related)
- WDFY2 (WD repeat and FYVE domain containing 2)
- SHPRH (SNF2 histone linker PHD RING helicase)
- TNRC6B (trinucleotide repeat containing adaptor 6B)
- SPDYE6 (speedy/RINGO cell cycle regulator family member E6)
- ZNF445 (zinc finger protein 445)
- KANSL1 (KAT8 regulatory NSL complex subunit 1)
- MYCBP2 (MYC binding protein 2)
- SPDYE1 (speedy/RINGO cell cycle regulator family member E1)
- KMT2A (lysine methyltransferase 2A)
- PAN3 (poly(A) specific ribonuclease subunit PAN3)
- BTBD18 (BTB domain containing 18)
- PIKFYVE (phosphoinositide kinase, FYVE-type zinc finger containing)
- ZNF169 (zinc finger protein 169)
- SMG1 (SMG1 nonsense mediated mRNA decay associated PI3K related kinase)
- SPDYE2B (speedy/RINGO cell cycle regulator family member E2B)
- ARL17A (ARF like GTPase 17A)
- SPDYE21 (speedy/RINGO cell cycle regulator family member E21)
- CCDC200 (coiled-coil domain containing 200)
- GAPT (GRB2 binding adaptor protein, transmembrane)
- N4BP2L2 (NEDD4 binding protein 2 like 2)
- SPN (sialophorin)
- HELB (DNA helicase B)
- ZNF26 (zinc finger protein 26)
- INO80D (INO80 complex subunit D)
- ZNF207 (zinc finger protein 207)
- SPDYE8 (speedy/RINGO cell cycle regulator family member E8)
- ATG16L2 (autophagy related 16 like 2)
- NPIPB8 (nuclear pore complex interacting protein family member B8)
- POU5F2 (POU domain class 5, transcription factor 2)
- AGO3 (argonaute RISC catalytic component 3)
- ZMYM6 (zinc finger MYM-type containing 6)
- PROX2 (prospero homeobox 2)
- BAZ2B (bromodomain adjacent to zinc finger domain 2B)
- ZNF81 (zinc finger protein 81)
- TAS2R3 (taste 2 receptor member 3)
- ZNF852 (zinc finger protein 852)
- TET2 (tet methylcytosine dioxygenase 2)

Set: CLYBL-AS1
